# epithelial fluid transport (GO:0042045)

Organism: Drosophila melanogaster
Source: FlyEnrichr library GO Biological Process 2018
Set type: genes annotated to a Gene Ontology biological process

Genes (25):
Alp4 bark Ca-alpha1D cac Capa Chc ClC-a colt crb crim Hr78 kkv knk Nach Nsf2 pck ppk11 ppk19 ppk28 TSG101 Vha13 Vha26 wat wus Zyx
